Organism: Homo sapiens
Source: Rat Genome Database disease ontology annotations
Evidence codes: EXP inferred from experiment; IAGP association of genotype and phenotype; IEP expression pattern; ISO sequence orthology

Genes annotated directly (6):
- S100B (S100 calcium binding protein B): IEP PMID:19790244
- MAVS (mitochondrial antiviral signaling protein): severity, ISO PMID:28094802
- RFC1 (replication factor C subunit 1): susceptibility, IAGP PMID:21881118
- CCR5 (C-C motif chemokine receptor 5): EXP from CTD | susceptibility, IAGP from OMIM
- IRF5 (interferon regulatory factor 5): disease progression, ISO PMID:25031348
- KIR3DS1 (killer cell immunoglobulin like receptor, three Ig domains and short cytoplasmic tail 1): IAGP PMID:23220498

Further genes annotated to more specific terms (6):
RNASEL, LCN2, TLR3, RIGI, STING1, IFIH1

Disease: West Nile fever
A viral infectious disease that results in infection, has material basis in West Nile virus (Orthoflavivirus nilense), which is transmitted by Culex and transmitted by Aedes mosquitoes. The infection has symptom fever, has symptom sore throat, has symptom headache, has symptom body ache, has symptom nausea, has symptom maculopapular rash and has symptom vomiting.
Identifier: DOID:2366
Synonyms: West Nile fever meningitis; West Nile Fever meningoencephalitis; West Nile Fever Myelitis; WEST NILE VIRUS, SUSCEPTIBILITY TO
Parent terms: is a Flavivirus Infections; is a Arbovirus Encephalitis
Child terms with annotated genes: West Nile encephalitis (6)
